Organism: Mus musculus
Source: Enrichr library MGI Mammalian Phenotype Level 4 2024
Set type: genes associated with a phenotype
Resource: http://www.informatics.jax.org/

Genes (19):
Lpar2 Aqp5 Sftpc Asb4 Lamp3 Ddi2 Sox14 Npas3 Anxa1 Apbb1ip Fam167a Ccr4 Ltn1 Cav1 Dtx4 Apoe Prdm8 Enpp1 Ada

Gene set: Increased Airway Resistance MP:0010935
